# ZSCAN22 (zinc finger and SCAN domain containing 22)

Organism: Homo sapiens
Source: ChEA3 tissue library, ovary
Content: genes co-expressed with the factor in samples of this tissue

Co-expressed genes (300):
RP11-356C4.6, GAPDHP52, ZNF101P2, KRT18P62, RP11-162A12.3, RP3-355L5.3, ASS1P10, PRAMEF32P, GLULP5, CCNJP1, VDAC1P4, RP11-48L13.1, NUCLEOLINP2, WIZP1, SIGLEC6, RP11-344P13.3, CEACAMP4, RP11-335E14.1, RP11-93H10.1, ZNF70, CD46P1, OR11I1P, RP11-602M11.4, CDNF, CTC-344H19.6,
OR13A1, ADAM3B, HSPD1P5, MAGEB6, RP11-473P24.2, RP11-32B5.2, TGIF1P1, RP4-734P14.4, SPDYE12, RPL14P5, RPS2P45, HCG27, RP11-700P18.2, HNRNPA1P5, RP11-615I2.3, VPS35P1, OR13I1P, SLC5A11, REXO1L3P, FUT5, KLHL34, ACTG1P17, TMCC1P1, PSMC1P7, RSU1P2,
MICD, RBMXL2, OR2A3P, RPS2P4, BPIFB9P, SHMT1P1, RPL21P41, RPS12P27, HTR1DP1, RP11-540B6.2, RP11-511I11.2, MTCO1P46, RPL7P40, HMGN2P28, XXBAC-B33L19.15, PRSS37, BIN2, AC003080.4, RP11-584P21.4, MS4A15, AQP4, GOLGA8Q, GRPR, BOLA2P1, RP11-1110J8.1,
SUMO2P6, LRRC37A7P, CTC-448F2.6, GYG1P1, REXO1L10P, AC004076.7, FAM9B, RP11-207F8.1, RP11-286H14.4, AC098614.2, MTAPP2, CTD-2302E22.1, AC009948.7, ART4, FEM1AP2, PHB1P4, RP5-882O7.4, FRG2KP, CTD-3105H18.16, CCDC158, WHAMM, FAM217A, C17orf78, CTD-2544L4.1, RP11-6L6.2,
OR1S1, RP11-562I5.1, TRBV7-7, CELF4, GS1-388B5.1, AQP6, RGS17P1, MTCYBP22, KLRC4, MYO18A, ZNF324B, MTCYBP16, RP11-809H16.3, ZDHHC4P1, VPS26C, TCP10L2, NAPB, TBCAP1, NSRP1, RP11-281O15.7, PDZD9, SSC5D, CTD-2192J16.22, FAM86JP, TMCO2,
GPR137C, SCN7A, STPG4, RP4-816N1.8, RP11-501C14.7, AC069063.2, KB-67B5.12, KRT18P29, RP11-497H16.8, AC004980.7, MFRP, SLC2A14, RPRD1B, COX5AP2, AC124944.4, NPM1P11, PRKAG3, TIMM21, AC003989.4, ATG10, RP13-210D15.8, AC073551.1, PIWIL2, CFAP92, AC019109.1,
HNRNPA1P74, PCDHA8, OR5H8, RPP14, TSPYL6, IFNA6, NDST3, UBTFL8, TMEM78, DUSP19, PARN, CTD-2311B13.10, RP11-430C7.2, MIXL1, F2RL3, AC078899.1, IGFBP5, ZNF646, CXCR6, DSG3, CTD-2375G15.1, RP11-757O6.6, PEAK3, SPATA31E3P, ADRA1A,
LAMTOR3P2, CFAP161, P2RX7, ASB9, MAN1C1, CRIPTO3, PDZD7, ZKSCAN3, RNASE3, HNRNPA1P51, KCNMB3, MYO5BP1, FTO, CACNA1D, SH3GL1P1, GPR35, RPS26P3, SLC12A9, IGHV1OR15-2, R3HDML, HTN3, RP11-573M3.3, TMEM182, SPINT3, CDHR4,
TMEM168, TMEM40, RP11-385D13.1, PARP4P1, XPOTP1, SEC14L3, USHBP1, ZNF397, RP11-169L17.3, KCNJ2, DPY19L1P1, LINC03042, RP11-618P17.4, XRCC2, RP11-747H7.1, ATAD3C, DHX37, H4C15, ZNF417, RP11-293B20.2, LPAR4, SLC4A1, ORC4, ZNF284, NFRKB,
KRT17P2, ZNF280A, RP11-270M14.1, AC010522.1, RPSAP48, ACBD7, USF3, SULT1B1, MACO1, SH2D3A, GAREM2, RP11-566K19.12, PCBD2, ANKS3, BTNL8, GNG7, RP11-597D13.7, UBE3B, FNBP4, LA16C-431H6.6, NMNAT2, ZNF726, TMPRSS11BNL, MLLT3, CATSPER3,
AC007325.3, AC023491.1, NPFFR1, SYMPK, RP11-162O14.1, RP11-162O14.2, RP11-795F19.5, CRYBA1, AMACR, AC009014.3, RPL32P3, LUZP2, RP11-56P9.10, CLIC4P1, IGFLR1, LRRC37BP1, LCK, BCL7B, DLEC1, CTD-2331H12.5, TBCK, ADGRF3, CFAP184, AKAP4, MTCO2P12,
PLEKHG6, ARHGAP30, RP11-44M6.3, AC111200.2, CYP27C1, ADGRD2, HRC, RP11-544A12.5, KCNJ3, GP1BA, RP11-354K4.1, KCNK9, RP11-259P15.1, PPP2R5E, WFDC12, RP1-292B18.1, OPRM1, ZNF665, RAD51D, MIP, GDPGP1, RP11-10O17.1, CCDC127, ENY2, MX2
